# Autoimmune Response MP:0001844

Organism: Mus musculus
Source: Enrichr library MGI Mammalian Phenotype Level 4 2024
Set type: genes associated with a phenotype
Resource: http://www.informatics.jax.org/

Genes (29):
- Aire (autoimmune regulator)
- Btk (Bruton agammaglobulinemia tyrosine kinase)
- Ccnt1 (cyclin T1)
- Cd1d1 (CD1d1 antigen)
- Cd22 (CD22 antigen)
- Fasl (Fas ligand)
- Fas (Fas cell surface death receptor)
- Foxp3 (forkhead box P3)
- Gata1 (GATA binding protein 1)
- Havcr1 (hepatitis A virus cellular receptor 1)
- HLA-DQB1
- Ifih1 (interferon induced with helicase C domain 1)
- Ikzf3 (IKAROS family zinc finger 3)
- Il4 (interleukin 4)
- Lcp2 (lymphocyte cytosolic protein 2)
- Ltc4s (leukotriene C4 synthase)
- Mpg (N-methylpurine-DNA glycosylase)
- Mpz (myelin protein zero)
- Nfkb2 (nuclear factor of kappa light polypeptide gene enhancer in B cells 2, p49/p100)
- Nfkbia (nuclear factor of kappa light polypeptide gene enhancer in B cells inhibitor, alpha)
- Padi2 (peptidyl arginine deiminase, type II)
- Ptpn22 (protein tyrosine phosphatase, non-receptor type 22 (lymphoid))
- Ptpn6 (protein tyrosine phosphatase, non-receptor type 6)
- Rag1 (recombination activating 1)
- Rasgrp1 (RAS guanyl releasing protein 1)
- Siglecg (sialic acid binding Ig-like lectin G)
- Tnf (tumor necrosis factor)
- Trim21 (tripartite motif-containing 21)
- Xcl1 (chemokine (C motif) ligand 1)
